Organism: Schizosaccharomyces pombe
Source: Gene Ontology annotations
Aspect: biological process
Evidence codes: IBA biological aspect of ancestor

Genes annotated directly (1):
- qns1 (glutamine-dependent NAD(+) synthetase): involved in, IBA

GO term: 'de novo' NAD+ biosynthetic process from L-tryptophan
The chemical reactions and pathways resulting in the formation of nicotinamide adenine dinucleotide (NAD+), beginning with the catabolism of L-tryptophan into the precursor quinolinate. NAD+ is a coenzyme that interconverts with its reduced form, NADH, in many redox and catabolic reactions.
Identifier: GO:0034354
Synonyms: 'de novo' NAD biosynthetic process from L-tryptophan
Parent terms: is a aromatic amino acid metabolic process; is a NAD+ biosynthetic process; is a indole-containing compound metabolic process; is a proteinogenic amino acid metabolic process
